Gene list: T Cell Mediated Cytotoxicity (GO:0001913)
Species: Homo sapiens
Database: Enrichr library GO Biological Process 2026
Set type: genes annotated to a Gene Ontology biological process
Resource: http://www.geneontology.org/

Genes (13):
- EMP2 (epithelial membrane protein 2)
- TRA (T cell receptor alpha locus)
- SNAP23 (synaptosome associated protein 23)
- CTSH (cathepsin H)
- STXBP2 (syntaxin binding protein 2)
- STX11 (syntaxin 11)
- CADM1 (cell adhesion molecule 1)
- TRB (T cell receptor beta locus)
- MICA (MHC class I polypeptide-related sequence A)
- VAMP8 (vesicle associated membrane protein 8)
- PRF1 (perforin 1)
- HLA-A (major histocompatibility complex, class I, A)
- CRTAM (cytotoxic and regulatory T cell molecule)
